Organism: Homo sapiens
Source: miEAA, NPInter mature

microRNAs (1):
hsa-miR-106a-3p

microRNA set: CTD-2256P15.2
